# Cardiomyopathy

Organism: Homo sapiens
Source: Harmonizome dataset DISEASES Experimental Gene-Disease Association Evidence Scores 2025
Set type: disease
Association: gene-disease associations by integrating evidence from experimental studies
Measurement: genetic association by data aggregation from genome-wide association and other genetic association studies

A group of diseases in which the dominant feature is the involvement of the CARDIAC MUSCLE itself. Cardiomyopathies are classified according to their predominant pathophysiological features (DILATED CARDIOMYOPATHY; HYPERTROPHIC CARDIOMYOPATHY; RESTRICTIVE CARDIOMYOPATHY) or their etiological/pathological factors (CARDIOMYOPATHY, ALCOHOLIC; ENDOCARDIAL FIBROELASTOSIS).. A disease of the heart muscle or myocardium proper. Cardiomyopathies may be classified as either primary or secondary, on the basis of etiology, or on the pathophysiology of the lesion: hypertrophic, dilated, or restrictive. (Experimental Factor Ontology, EFO_0000318)

Genes (63):
- BAG3 (BAG cochaperone 3)
- TIAL1 (TIA1 cytotoxic granule associated RNA binding protein like 1)
- INPP5F (inositol polyphosphate-5-phosphatase F)
- SPEN (spen family transcriptional repressor)
- HSPB7 (heat shock protein family B (small) member 7)
- CLCNKA (chloride voltage-gated channel Ka)
- SRARP (steroid receptor associated and regulated protein)
- CLCNKB (chloride voltage-gated channel Kb)
- ZBTB17 (zinc finger and BTB domain containing 17)
- FAM131C (family with sequence similarity 131 member C)
- VPREB3 (V-set pre-B cell surrogate light chain 3)
- SLC2A11 (solute carrier family 2 member 11)
- C22orf15 (chromosome 22 open reading frame 15)
- DERL3 (derlin 3)
- ZNF70 (zinc finger protein 70)
- MMP11 (matrix metallopeptidase 11)
- CHCHD10 (coiled-coil-helix-coiled-coil-helix domain containing 10)
- SMARCB1 (SWI/SNF related BAF chromatin remodeling complex subunit B1)
- MIF (macrophage migration inhibitory factor)
- TMEM43 (transmembrane protein 43)
- LSM3 (LSM3 homolog, U6 small nuclear RNA and mRNA degradation associated)
- XPC (XPC complex subunit, DNA damage recognition and repair factor)
- TTN (titin)
- CCDC141 (coiled-coil domain containing 141)
- PLEKHA3 (pleckstrin homology domain containing A3)
- CCDC136 (coiled-coil domain containing 136)
- OPN1SW (opsin 1, short wave sensitive)
- KCP (kielin cysteine rich BMP regulator)
- CALU (calumenin)
- IRF5 (interferon regulatory factor 5)
- ATP6V1F (ATPase H+ transporting V1 subunit F)
- FLNC (filamin C)
- NMB (neuromedin B)
- ZSCAN2 (zinc finger and SCAN domain containing 2)
- ZNF592 (zinc finger protein 592)
- WDR73 (WD repeat domain 73)
- SEC11A (SEC11 homolog A, signal peptidase complex subunit)
- MIS12 (MIS12 kinetochore complex component)
- WSCD1 (WSC domain sialate O sulfotransferase 1)
- NLRP1 (NLR family pyrin domain containing 1)
- SVIL (supervillin)
- LYZL1 (lysozyme like 1)
- TPGS2 (tubulin polyglutamylase complex subunit 2)
- FHOD3 (formin homology 2 domain containing 3)
- MOCOS (molybdenum cofactor sulfurase)
- KIAA1328 (KIAA1328)
- PRKCA (protein kinase C alpha)
- APOH (apolipoprotein H)
- STAM2 (signal transducing adaptor molecule 2)
- CACNB4 (calcium voltage-gated channel auxiliary subunit beta 4)
- ARL5A (ARF like GTPase 5A)
- CHCHD4 (coiled-coil-helix-coiled-coil-helix domain containing 4)
- RAB44 (RAB44, member RAS oncogene family)
- CDKN1A (cyclin dependent kinase inhibitor 1A)
- SRSF3 (serine and arginine rich splicing factor 3)
- CPNE5 (copine 5)
- CFAP44 (cilia and flagella associated protein 44)
- BOC (BOC cell adhesion associated, oncogene regulated)
- FDFT1 (farnesyl-diphosphate farnesyltransferase 1)
- CTSB (cathepsin B)
- DEFB136 (defensin beta 136)
- DEFB135 (defensin beta 135)
- DEFB134 (defensin beta 134)
